Organism: Rattus norvegicus
Source: Gene Ontology annotations
Aspect: molecular function
Evidence codes: ISO sequence orthology

Genes annotated directly (3):
- Vegfb: enables, ISO
- Cadm4 (cell adhesion molecule 4): enables, ISO
- Vegfa: enables, ISO

GO term: vascular endothelial growth factor receptor 1 binding
Binding to a vascular endothelial growth factor receptor 1.
Identifier: GO:0043183
Synonyms: Flt-1 binding; VEGF receptor 1 binding; VEGFR 1 binding
Parent terms: is a vascular endothelial growth factor receptor binding
